# translocon complex

Organism: Homo sapiens
Source: Harmonizome dataset COMPARTMENTS Text-mining Protein Localization Evidence Scores
Set type: cellular component
Association: protein-cellular component associations from automated text-mining of biomedical literature
Measurement: association by text-mining

A protein complex that constitutes a specific site of protein translocation across the endoplasmic reticulum, which involves the signal recognition particle receptor. The complex contains a core heterotrimer of alpha, beta and gamma subunits, and may contain additional proteins. (Gene Ontology, GO_0071256)

Genes (153):
SEC61A1, SEC63, SEC62, TIMM23, SAMM50, SRPRA, HSPA4, DERL1, TIMM44, TRAM1, TIMM17A, TIMM22, CANX, SERP1, RPN1, CHRDL1, PAM16, DNAH8, TRAM2, LHFPL5, DNAJC19, SRP54, RPL23, UBE2G2, ERP27,
GET3, KPNA4, DNAJB9, HSP90AA1, LHPP, UBE2G1, CKAP4, SLC25A17, DERL3, SYVN1, EDEM2, ESX1, FSD1, KRTCAP2, EXOC5, DDOST, TSPAN16, HM13, CFTR, DNAJC3, DAD1, PEX14, CALR, PRNP, ASB14,
TBX22, IRAG2, EXOC6, NRM, OPCML, SSR2, COX18, BCAP31, MARCHF6, FAF2, CHCHD4, CAVIN2, HIF3A, P4HB, NTM, P2RX2, SLC16A8, HSPD1, YME1L1, FAH, MIPEP, AMFR, PRKCSH, CD3E, TOMM5,
PEX12, CHIA, PEX10, SRPRB, STATH, DECR1, ERO1A, CRHR1, ABCG4, SLC28A1, PEX13, RPN2, EDNRB, CARD17P, CABP1, TRIM25, GFER, YJU2B, HRC, AACS, UGGT1, STT3A, EDEM1, TSPO, HSPBP1,
REEP5, PRL, GZMK, TIMM10, ATOX1, PPID, FLAD1, KLK4, DNAJB1, HLA-B, SSH1, MTTP, PLXNA1, HSPA5, TAF1, AQP1, CLEC3B, PEX2, OSTC, DHRS2, HSF4, PEX6, ENPP1, METTL13, SFTPA1,
LAP3, ELF3, ERVW-1, LOXL1, ASIC1, PEX1, CLPB, NLRC4, TRAC, ERF, AQP4, TXNDC9, MOGS, RIGI, KCNJ12, XBP1, UGT1A3, UGT1A7, UGT1A10, UGT1A4, UGT1A5, UGT1A8, UGT1A9, UGT1A1, UBE2K,
CLDN4, UBE2S, UBE2H
